# GO0008344 adult locomotory behavior

Organism: Rattus norvegicus
Source: miEAA, miRWalk GO mature

microRNAs (1):
rno-miR-132-3p
